# K63-linked polyubiquitin modification-dependent protein binding

Organism: Gallus gallus
Source: Gene Ontology annotations
Aspect: molecular function
Evidence codes: IBA biological aspect of ancestor; IEA electronic annotation

Binding to a protein upon poly-ubiquitination formed by linkages between lysine residues at position 63 in the target protein.

Genes annotated directly (2):
- IKBKG (inhibitor of nuclear factor kappa B kinase regulatory subunit gamma): enables, IBA
- OPTN (optineurin): enables, IEA; IBA

Genes annotated directly: enables, IEA (12):
ASCC2, ATRIP, MINDY2, PPP1R36, RNF168, RNF169, SPRTN, TAB3, TNIP2, UIMC1, WDR81, ZRANB3

Genes annotated directly: enables, IBA; IEA (4):
OTUD7B ZRANB1 SQSTM1 TAB2

Identifier: GO:0070530
Parent terms: is a polyubiquitin modification-dependent protein binding
